Organism: Xenopus tropicalis
Source: Alliance of Genome Resources disease annotations
Further genes annotated only to more specific terms: 1103
Evidence codes: IEA electronic annotation

Associated genes (39):
- dgka (diacylglycerol kinase alpha): implicated via orthology, IEA based on Dgk (Dme)
- dgkb (diacylglycerol kinase beta): implicated via orthology, IEA based on Dgk (Dme)
- dio2 (deiodinase, iodothyronine, type 2): implicated via orthology, IEA based on dio2 (Dre)
- eif2s3 (eukaryotic translation initiation factor 2 subunit gamma): implicated via orthology, IEA based on GCD11 (Sce)
- fmr1 (fragile X messenger ribonucleoprotein 1): implicated via orthology, IEA based on Fmr1 (Dme)
- frx1l (FMR1 autosomal homolog 1): implicated via orthology, IEA based on Fmr1 (Dme)
- fxr1 (FMR1 autosomal homolog 1): implicated via orthology, IEA based on Fmr1 (Dme)
- gck (glucokinase (hexokinase 4)): implicated via orthology, IEA based on Hex-A (Dme), Hex-C (Dme)
- hk1 (hexokinase 1): implicated via orthology, IEA based on Hex-A (Dme), Hex-C (Dme)
- hk3 (hexokinase 3): implicated via orthology, IEA based on Hex-A (Dme), Hex-C (Dme)
- hkdc1 (hexokinase domain containing 1): implicated via orthology, IEA based on Hex-A (Dme), Hex-C (Dme)
- hkdc1l (hexokinase domain containing 1 like): implicated via orthology, IEA based on Hex-A (Dme), Hex-C (Dme)
- igf1r (insulin like growth factor 1 receptor): implicated via orthology, IEA based on InR (Dme)
- insr (insulin receptor): implicated via orthology, IEA based on InR (Dme)
- insrr (insulin receptor related receptor): implicated via orthology, IEA based on InR (Dme)
- irs1 (insulin receptor substrate 1): implicated via orthology, IEA based on chico (Dme)
- irs2 (insulin receptor substrate 2): implicated via orthology, IEA based on chico (Dme)
- irs4 (insulin receptor substrate 4): implicated via orthology, IEA based on chico (Dme)
- kcnh6 (potassium channel, voltage gated eag related subfamily H, member 6): implicated via orthology, IEA based on Kcnh6 (Mmu)
- LOC100485358 (toll-like receptor 2): implicated via orthology, IEA based on Tl (Dme)
- LOC100485927 (toll-like receptor 2 type-2): implicated via orthology, IEA based on Tl (Dme)
- LOC100487973 (toll-like receptor 2): implicated via orthology, IEA based on Tl (Dme)
- LOC100492955 (hexokinase-2): implicated via orthology, IEA based on Hex-A (Dme), Hex-C (Dme)
- LOC116406628 (toll-like receptor 6): implicated via orthology, IEA based on Tl (Dme)
- pik3cb (phosphatidylinositol-4,5-bisphosphate 3-kinase catalytic subunit beta): implicated via orthology, IEA based on Pi3K92E (Dme)
- rps6kb1 (ribosomal protein S6 kinase B1): implicated via orthology, IEA based on S6k (Dme)
- tlr1 (toll-like receptor 1): implicated via orthology, IEA based on Tl (Dme)
- tlr13 (toll-like receptor 13): implicated via orthology, IEA based on Tl (Dme)
- tlr14.2 (toll-like receptor14 isotype 2): implicated via orthology, IEA based on Tl (Dme)
- tlr14.3 (toll-like receptor14 isotype 3): implicated via orthology, IEA based on Tl (Dme)
- tlr2 (toll like receptor 2): implicated via orthology, IEA based on Tl (Dme)
- tlr21 (toll-like receptor 21): implicated via orthology, IEA based on Tl (Dme)
- tlr22 (toll-like receptor 22): implicated via orthology, IEA based on Tl (Dme)
- tlr6 (toll like receptor 6): implicated via orthology, IEA based on Tl (Dme)
- trib1 (tribbles pseudokinase 1): implicated via orthology, IEA based on trbl (Dme)
- trib2 (tribbles pseudokinase 2): implicated via orthology, IEA based on trbl (Dme)
- trmt10a (tRNA methyltransferase 10A): implicated via orthology, IEA based on TRM10 (Sce)
- ucp3 (uncoupling protein 3 (mitochondrial, proton carrier)): implicated via orthology, IEA based on UCP3 (Hsa)
- XB5889249 (provisional ortholog of toll like receptor 1): implicated via orthology, IEA based on Tl (Dme)

Disease: glucose metabolism disease
A carbohydrate metabolic disorder that is characterized by blood glucose levels which cannot be maintained within the normal range.
Identifier: DOID:4194
Synonyms: disorder of glucose metabolism; glucose metabolic disorder; glucose metabolic disorders; glucose metabolism disorder; glucose metabolism disorders
Parent terms: is a carbohydrate metabolic disorder
Child terms with annotated genes: triosephosphate isomerase deficiency (1); glucose transporter type 1 deficiency syndrome (1); Fanconi-Bickel syndrome (1); glucose-galactose malabsorption (2); phosphoglycerate kinase 1 deficiency (1); prediabetes syndrome (16); hyperinsulinism (204); hyperglycemia (73); Glycosuria (3); diabetes mellitus (1038); hypoglycemia (29)
